Gene set: Monopolin complex
Species: Homo sapiens
Database: Enrichr library Jensen COMPARTMENTS
Set type: proteins located in a subcellular compartment
Resource: http://compartments.jensenlab.org/

Genes (14):
AURKB, CDC14A, CDC20, CDC5L, CDC7, CENPC, CHM, CHML, DBF4, DES, H2AZ1, MAML1, PLK1, PTPA
